GO term: methyltransferase activity
Species: Candida parapsilosis CDC317
Database: Gene Ontology annotations
Description: Catalysis of the transfer of a methyl group to an acceptor molecule.
Identifier: GO:0008168
Parent terms: is a transferase activity, transferring one-carbon groups
Child terms with annotated genes: C-methyltransferase activity (1); N-methyltransferase activity (4); O-methyltransferase activity (2); S-methyltransferase activity (1); RNA methyltransferase activity (13); protein methyltransferase activity (6); S-adenosylmethionine-dependent methyltransferase activity (18)
Aspect: molecular function
Evidence codes: IEA electronic annotation

Genes annotated directly: enables, IEA (27):
CPAR2_102670, CPAR2_202190, CPAR2_405370, CPAR2_301490, CPAR2_802480, ADAEC, CPAR2_200570, CPAR2_211660, CPAR2_407650, CPAR2_202170, COQ5, RSM22, NOP1, ERG6, CPAR2_105030, CPAR2_401950, CPAR2_109810, MET1, CPAR2_105240, SPB1, CPAR2_807780, CPAR2_205180, RRP8, CPAR2_206190, CPAR2_601320,
CPAR2_302850, CPAR2_209610

Further genes annotated to more specific terms (20):
CPAR2_301660, OPI3, TRM1, CPAR2_403810, CPAR2_801910, CPAR2_105680, COQ3, BUD23, CPAR2_603750, SET2, RMT2, TRM2, CPAR2_703530, CPAR2_200750, CPAR2_207380, HMT1, DIM1, CPAR2_107570, CPAR2_800710, TRM9
